lectin induced complement pathway
Homo sapiens, Harmonizome dataset Biocarta Pathways

Link: http://cgap.nci.nih.gov/Pathways/BioCarta/h_lectinPathway
Set type: pathway
Association: protein-pathway associations from curated pathways
Measurement: association by literature curation

Genes (13):
C7, C6, C3, C8G, C9, C8B, C8A, C2, MASP2, MBL2, C4A, MASP1, C5
